Organism: Homo sapiens
Source: Enrichr library Rummagene signatures
Set type: gene sets mined from supplementary tables of open-access papers
Resource: https://rummagene.com/

Labelled up (286):
ABCB8, ACAA1, ADPRS, AIM2, ALPK1, ANKRD45, ANKRD65, AP3D1, APOF, APOL1, APOL2, APOL6, ARHGAP11A, ARPC3, ARRDC4, ATG9B, ATP13A1, AZI2, B2M, BAG1, BATF2, BAZ2A, BLZF1, BRCA2, BRIX1,
BST2, BTBD1, C1RL, C1S, CABLES2, CASP7, CCDC71L, CCNL1, CD33, CDK17, CEP162, CHMP5, CHRD, CISH, CMPK2, CMTR1, CRKL, CSF1, DDX23, DDX25, DDX3X, DDX60, DEK, DENND4A, DES,
DHX15, DHX58, DPAGT1, DTX3L, EARS2, ECE1, EDEM2, EHD4, EIF2AK2, EIF2B4, EPSTI1, ERI1, EXOSC9, EZH2, FBXO36, FOXP1, GBP5, GCLM, GDF15, GEN1, GINS3, GMPR, GNB4, GNG5, GNG5B,
GSDMD, GSTK1, GTF2E2, GTPBP2, HAPLN3, HELB, HELZ2, HERC6, HES5, HIBCH, HINFP, HIRA, HM13, HNRNPF, HNRNPR, HPN, ICAM1, ICE1, IFI27, IFI27L1, IFI27L2, IFI35, IFI44L, IFIH1, IFIT1,
IFIT1B, IFIT3, IFITM1, IFITM2, IFITM3, IFNAR2, IGFLR1, IKZF4, IL18BP, IL18RAP, IL6ST, INO80, IPO8, IRF1, IRF2, IRF7, IRF9, ISG15, ISG20, IZUMO1, KCNQ3, KCTD14, KIF2A, KMT2E, KRCC1,
LAMA5, LAMP1, LAP3, LGALS3BP, LNPEP, LONRF1, LRRC61, LSR, LUC7L2, MAD2L1BP, MAFF, MAGOHB, MAK, MAN1A1, MAPKAPK3, MDGA1, MED16, MITD1, MNDA, MRPL30, MRPL40, MSRB1, MUC1, MX1, MX2,
MYD88, N4BP1, NADK, NAMPT, NAPA, NBN, NCOA7, NDST2, NKAIN1, NME7, NMI, NOL10, NR1H2, NUCB1, NUF2, NUP153, OAS1, OAS2, OAS3, OASL, OCIAD2, ORAI1, OSGIN2, PANK3, PARP10,
PARP12, PARP14, PARP9, PBK, PDIA6, PEX14, PHF11, PHYKPL, PI4KA, PIGC, PLEKHF1, PLSCR1, PML, PNPT1, PNRC2, POLR1B, POU3F2, PPA1, PPP2R2A, PROS1, PRRT2, PSMA3, PSMB8, PSMD3, PSRC1,
PUS3, PYHIN1, RAB27A, RAD1, RBCK1, RBM43, RGS5, RHOBTB3, RIGI, RSAD2, RTBDN, S100A11, SAMD9L, SAMHD1, SCAF11, SCAMP1, SCN9A, SCYL3, SEMA4B, SH2D4B, SIGLEC6, SLC23A1, SLC25A44, SLC6A19, SLFN5,
SMARCA5, SMC6, SMG1, SMPD1, SNAP29, SNX17, SOCS3, SOD2, SP100, SP110, SP140, SP140L, SSBP4, SSR1, STAT1, STAT2, STAT3, STK11, STOML1, TAF1B, TARS1, TENT5A, TEX19, THPO, THRAP3,
TMEM140, TMEM62, TMEM87B, TMSB10, TNFSF10, TOMM22, TOP3B, TOR1AIP1, TRIM14, TRIM17, TRIM21, TRIM25, TRIM56, TRIP12, TULP2, TXLNA, TXNIP, UBE2F, UBE2L3, UBE2L5, UBE2L6, UBFD1, UBR1, USP18, USP41P,
VIM, VRK3, WARS1, WDR25, WRAP73, XAF1, ZC3HAV1, ZNF24, ZNF410, ZNF473, ZNFX1

Gene list: PMC8755441-mmc3.xlsx-IRF7-Up-stat1-k562
Study: PMC8755441
